# 6q25.2q25.3 microdeletion syndrome

Organism: Homo sapiens
Source: Orphanet rare diseases and associated genes

6q25 microdeletion syndrome is a recently described syndrome characterized by developmental delay, facial dysmorphism and hearing loss.

Associated genes (1):
- ARID1B (AT-rich interaction domain 1B): role in the phenotype, (not yet assessed) PMID:22405089

Identifier: ORPHA:251056
Parent terms: is a Partial deletion of the long arm of chromosome 6 syndrome
